# Dppa2 (developmental pluripotency associated 2) (part 2 of 3)

Organism: Mus musculus
Source: TFLink, small- and large-scale evidence

Targets, continued:
Ggct, Ggh, Ggnbp1, Ggnbp2, Ggt1, Ggt5, Ggt7, Ggta1, Ghdc, Ghitm, Ghr, Ghrh, Ginm1, Gins1, Gins3, Gins4, Gipc1, Gipc2, Gipc3, Git1, Git2, Gja3, Gja4, Gja5, Gjb2,
Gjb3, Gjb4, Gjb6, Gjc1, Gjc2, Gjd2, Gk, Gkap1, Glb1l, Glcci1, Gldc, Gldn, Gli2, Gli3, Glipr2, Glis1, Glis2, Glis3, Glmn, Glo1, Glod4, Glp1r, Glp2r, Glrb, Glrx2,
Glrx3, Glrx5, Gls, Gls2, Glt1d1, Glt8d1, Glt8d2, Gltp, Gltpd2, Glud1, Glul, Glyr1, Gm10190, Gm10271, Gm10295, Gm10306, Gm10308, Gm10401, Gm10447, Gm10549, Gm10645, Gm10699, Gm10715, Gm10717, Gm10718,
Gm10722, Gm10762, Gm10775, Gm10778, Gm10840, Gm10941, Gm10959, Gm11116, Gm11149, Gm11168, Gm1123, Gm12258, Gm12830, Gm13090, Gm13889, Gm15217, Gm16181, Gm19345, Gm20422, Gm20431, Gm20441, Gm20449, Gm20517, Gm20532, Gm20547,
Gm20661, Gm20662, Gm20695, Gm20696, Gm20715, Gm21738, Gm21863, Gm21981, Gm21985, Gm21992, Gm2237, Gm2381, Gm266, Gm26920, Gm26938, Gm27021, Gm27029, Gm28036, Gm28038, Gm28041, Gm28042, Gm28047, Gm28051, Gm28305, Gm28308,
Gm28539, Gm28778, Gm29394, Gm29427, Gm2974, Gm2a, Gm3336, Gm3411, Gm3468, Gm3625, Gm37240, Gm37388, Gm3739, Gm37988, Gm4131, Gm42674, Gm42791, Gm42878, Gm42957, Gm43552, Gm43720, Gm43738, Gm49342, Gm49486, Gm49948,
Gm5089, Gm5113, Gm5148, Gm5447, Gm5464, Gm5475, Gm5617, Gm6034, Gm6658, Gm6871, Gm7008, Gm8108, Gm8206, Gm826, Gm8281, Gm973, Gm9776, Gm9817, Gm9821, Gm9903, Gm9922, Gm9925, Gm9936, Gm9945, Gm9949,
Gm9955, Gm9958, Gm9978, Gmcl1, Gmeb2, Gmfb, Gmip, Gmnn, Gmppa, Gmpr, Gmpr2, Gna11, Gna12, Gna15, Gnai1, Gnai2, Gnal, Gnao1, Gnaq, Gnas, Gnaz, Gnb1, Gnb1l, Gnb2, Gnb3,
Gnb4, Gne, Gng10, Gng11, Gng12, Gng13, Gng4, Gng5, Gng7, Gng8, Gngt2, Gnl1, Gnl3, Gnl3l, Gnmt, Gnpat, Gnpda1, Gnpnat1, Gnptab, Gnptg, Gns, Golga1, Golga3, Golga4, Golga5,
Golga7, Golgb1, Golim4, Golm1, Golm2, Golt1a, Golt1b, Gon7, Gorab, Gorasp1, Gorasp2, Gosr2, Got1, Gp1bb, Gpaa1, Gpalpp1, Gpam, Gpank1, Gpat2, Gpat3, Gpat4, Gpatch2, Gpatch3, Gpatch8, Gpbp1,
Gpbp1l1, Gpc1, Gpc2, Gpc3, Gpc4, Gpc5, Gpd1, Gpd1l, Gpd2, Gper1, Gphn, Gpi1, Gpm6b, Gpn1, Gpn2, Gpn3, Gpr101, Gpr107, Gpr12, Gpr135, Gpr137b, Gpr137c, Gpr139, Gpr143, Gpr146,
Gpr152, Gpr153, Gpr156, Gpr160, Gpr162, Gpr165, Gpr176, Gpr180, Gpr19, Gpr27, Gpr3, Gpr37, Gpr37l1, Gpr39, Gpr4, Gpr45, Gpr63, Gpr68, Gpr83, Gpr85, Gpr88, Gprasp1, Gprasp2, Gprc5a, Gprc5c,
Gprin1, Gprin3, Gps1, Gps2, Gpsm1, Gpt, Gpt2, Gpx3, Gpx4, Gpx7, Gramd1a, Gramd1b, Gramd1c, Gramd4, Grap2, Grb10, Grb14, Grb2, Grb7, Grcc10, Greb1, Greb1l, Grem1, Grep1, Grhl1,
Grhl2, Grhpr, Gria2, Grid2, Grid2ip, Grik3, Grik4, Grik5, Grin1, Grin2a, Grin2b, Grin2c, Grin2d, Grin3b, Grina, Grip1, Grip2, Grk2, Grk3, Grk4, Grk5, Grm2, Grm4, Grm8, Grn,
Grpel2, Grsf1, Gsap, Gsc2, Gscdt, Gsdme, Gse1, Gsg1, Gsg1l, Gsk3b, Gskip, Gsn, Gspt2, Gsr, Gss, Gstcd, Gstm1, Gstm4, Gstm5, Gstm6, Gsto1, Gsto2, Gstp1, Gstp2, Gstp3,
Gstt3, Gstz1, Gsx1, Gtf2a1l, Gtf2a2, Gtf2e2, Gtf2f1, Gtf2f2, Gtf2h1, Gtf2h2, Gtf2h4, Gtf2h5, Gtf2i, Gtf2ird1, Gtf2ird2, Gtf3a, Gtf3c3, Gtf3c5, Gtf3c6, Gtpbp10, Gtpbp2, Gtpbp3, Gtpbp4, Gtpbp6, Gtpbp8,
Gtse1, Gtsf1, Guca1b, Gucd1, Gucy1a1, Gucy1b1, Gucy1b2, Gucy2e, Guf1, Guk1, Gulp1, Gxylt2, Gyg1, Gypc, Gys1, Gzf1, H1f0, H1f1, H1f10, H1f2, H1f4, H1f5, H1f7, H2-Ab1, H2-D1,
H2-K1, H2-Q10, H2-Q6, H2-Q7, H2-T13, H2-T23, H2-T25, H2-T5, H2ac1, H2ac10, H2ac11, H2ac12, H2ac13, H2ac15, H2ac22, H2ac23, H2ac25, H2ac4, H2ac6, H2ac7, H2ac8, H2az2, H2bc1, H2bc12, H2bc3,
H2bc7, H3-3a, H3c1, H3c2, H4c1, H60b, H6pd, Haao, Hacd1, Hace1, Hadh, Hagh, Haghl, Hal, Hamp, Hand1, Hap1, Hapln2, Hapln4, Harbi1, Hars1, Has3, Haspin, Hat1, Haus2,
Haus4, Haus6, Haus7, Hbegf, Hbp1, Hbq1a, Hbq1b, Hcar1, Hccs, Hcfc1, Hcfc1r1, Hck, Hcn1, Hcn3, Hcn4, Hcrt, Hcrtr1, Hdac10, Hdac11, Hdac4, Hdac5, Hdac6, Hdac7, Hdc, Hddc2,
Hddc3, Hdgf, Hdgfl1, Hdgfl3, Hdhd2, Hdhd3, Hdhd5, Hdlbp, Heatr1, Heatr5b, Heatr6, Hebp2, Hectd2, Hectd3, Hecw2, Heg1, Helb, Hells, Helq, Helz, Helz2, Henmt1, Herc2, Herc3, Herpud1,
Hes1, Hes2, Hes3, Hes5, Hes6, Hexa, Hexd, Hey2, Heyl, Hfe, Hfm1, Hgfac, Hgs, Hgsnat, Hhat, Hhatl, Hhex, Hhip, Hhipl1, Hhipl2, Hibch, Hic1, Hic2, Hid1, Hif1a,
Higd2a, Hikeshi, Hilpda, Hinfp, Hint2, Hint3, Hip1, Hip1r, Hipk1, Hipk2, Hipk3, Hira, Hist1h2ap, Hivep2, Hivep3, Hjurp, Hk1, Hk2, Hkdc1, Hlcs, Hlf, Hltf, Hlx, Hmbox1, Hmces,
Hmcn1, Hmcn2, Hmg20a, Hmg20b, Hmga1, Hmga2, Hmgb1, Hmgb2, Hmgb3, Hmgcll1, Hmgcr, Hmgcs1, Hmgn1, Hmgn2, Hmgn3, Hmgn5, Hmgxb3, Hmmr, Hmox1, Hmox2, Hmx1, Hmx2, Hnf1a, Hnf1b, Hnf4a,
Hnrnpa0, Hnrnpa1, Hnrnpa2b1, Hnrnpab, Hnrnpc, Hnrnpd, Hnrnpdl, Hnrnpf, Hnrnph1, Hnrnpk, Hnrnpll, Hnrnpm, Hnrnpr, Hnrnpu, Hnrnpul2, Hoga1, Homer1, Homer2, Homer3, Homez, Hook1, Hook3, Hopx, Hormad1, Hoxa1,
Hoxa2, Hoxa3, Hoxa6, Hoxa7, Hoxa9, Hoxb1, Hoxb13, Hoxb3, Hoxb4, Hoxb5, Hoxb6, Hoxb9, Hoxc6, Hoxc8, Hoxc9, Hoxd1, Hoxd10, Hoxd13, Hoxd3, Hoxd8, Hp1bp3, Hpca, Hpcal4, Hpd, Hpf1,
Hpgd, Hpn, Hps1, Hps3, Hps4, Hps5, Hps6, Hpse, Hr, Hras, Hrh1, Hrh2, Hrh3, Hrk, Hs2st1, Hs3st1, Hs3st3a1, Hs3st4, Hs3st5, Hs6st1, Hs6st2, Hs6st3, Hsbp1, Hscb, Hsd11b1,
Hsd11b2, Hsd17b11, Hsd17b2, Hsd17b4, Hsd17b8, Hsf1, Hsf2, Hsf2bp, Hsf4, Hsf5, Hsp90aa1, Hsp90b1, Hspa12b, Hspa13, Hspa1a, Hspa1l, Hspa2, Hspa4, Hspa4l, Hspa5, Hspa9, Hspb1, Hspb2, Hspb7, Hspb9,
Hspbap1, Hspd1, Hspe1, Hspg2, Hsph1, Htatip2, Htatsf1, Htr1b, Htr1d, Htr2c, Htr3a, Htr4, Htr5a, Htr6, Htr7, Htra1, Htra2, Htra3, Htra4, Hunk, Hus1, Huwe1, Hvcn1, Hyal2, Hyal3,
Hycc1, Hycc2, Hyi, Hyls1, Hypk, Iah1, Iars1, Iba57, Ibtk, Ica1, Ica1l, Icam5, Ice1, Ice2, Icmt, Icosl, Id3, Idh1, Idh2, Idh3g, Idi1, Ido2, Idua, Ier3ip1, Iffo1,
Iffo2, Ifi35, Ifih1, Ifitm10, Ifitm7, Ifnar1, Ifnar2, Ifngr1, Ifngr2, Ifrd2, Ift122, Ift140, Ift20, Ift22, Ift25, Ift38, Ift46, Ift52, Ift54, Ift57, Ift70a2, Ift88, Iftap, Igdcc4, Igf1,
Igf1r, Igf2, Igf2bp2, Igf2r, Igfals, Igfbp1, Igfbp2, Igfbp3, Igfbp4, Igflr1, Ighmbp2, Igsf23, Igsf3, Igsf5, Igsf8, Igsf9, Igsf9b, Ihh, Ik, Ikbip, Ikbkb, Ikbkg, Ikzf2, Ikzf3, Ikzf4,
Ikzf5, Il10rb, Il11ra1, Il12b, Il12rb2, Il13, Il13ra1, Il15ra, Il16, Il17b, Il17c, Il17d, Il17ra, Il17rb, Il17rc, Il17re, Il18r1, Il1r1, Il1rap, Il1rapl2, Il20ra, Il20rb, Il21r, Il22ra1, Il27ra,
Il3, Il31, Il34, Il4ra, Il6ra, Il6st, Il7, Ildr1, Ildr2, Ilk, Ilkap, Ilrun, Immp1l, Immt, Impa1, Impdh1, Impdh2, Ina, Inafm1, Inafm2, Inava, Inca1, Inf2, Ing1, Ing2,
Ing3, Ing4, Ing5, Inha, Inhca, Inka2, Ino80, Ino80b, Ino80d, Inpp1, Inpp4a, Inpp4b, Inpp5a, Inpp5d, Inpp5e, Inpp5f, Inpp5j, Inppl1, Insc, Insig1, Insig2, Insl3, Insm1, Insr, Insyn1,
Insyn2a, Ints1, Ints10, Ints11, Ints12, Ints13, Ints14, Ints2, Ints5, Ints7, Invs, Ip6k1, Ip6k2, Ipmk, Ipo11, Ipo13, Ipo4, Ipo5, Ipo7, Ipo8, Ipo9, Ipp, Ippk, Iqank1, Iqcb1,
Iqcc, Iqce, Iqcf3, Iqcg, Iqch, Iqgap2, Iqgap3, Iqsec1, Iqsec2, Iqsec3, Irag2, Irak1, Irak2, Irak3, Irf1, Irf2, Irf2bp2, Irf3, Irf5, Irf6, Irf8, Irf9, Irgm1, Irs2, Irx2,
Irx4, Irx5, Irx6, Iscu, Isg20, Isl1, Isl2, Islr2, Ism1, Ism2, Isoc2a, Ist1, Isy1, Itfg1, Itga11, Itga2, Itga2b, Itga3, Itga4, Itga5, Itga6, Itga8, Itga9, Itgal, Itgav,
Itgb1, Itgb1bp1, Itgb2, Itgb3, Itgb3bp, Itgb4, Itgb5, Itgb7, Itgb8, Itgbl1, Itih1, Itih4, Itih5, Itm2c, Itpa, Itpk1, Itpka, Itpr1, Itpr2, Itpr3, Itprip, Itpripl1, Itsn1, Itsn2, Izumo4,
Jade1, Jade3, Jag1, Jak2, Jak3, Jakmip1, Jakmip3, Jam2, Jarid2, Jazf1, Jdp2, Jhy, Jkamp, Jmjd1c, Jmjd4, Jmjd6, Jmjd7, Jmjd8, Jmy, Josd1, Josd2, Jph1, Jph3, Jpt2, Jtb,
Jun, Jup, Kalrn, Kank1, Kank4, Kansl1, Kansl1l, Kansl3, Kars1, Kash5, Kat14, Kat2a, Kat6a, Kat6b, Kat7, Kat8, Katnal1, Katnbl1, Katnip, Kazn, Kbtbd11, Kbtbd12, Kbtbd2, Kbtbd4, Kbtbd7,
Kbtbd8, Kcmf1, Kcna1, Kcna2, Kcna3, Kcna4, Kcna6, Kcnab1, Kcnab2, Kcnb1, Kcnb2, Kcnc1, Kcnc2, Kcnc4, Kcnd2, Kcnd3, Kcne1, Kcne3, Kcne5, Kcng1, Kcng2, Kcng3, Kcng4, Kcnh1, Kcnh2,
Kcnh3, Kcnh4, Kcnh5, Kcnh6, Kcnh7, Kcnip1, Kcnip2, Kcnip3, Kcnip4, Kcnj11, Kcnj12, Kcnj3, Kcnj4, Kcnj5, Kcnj8, Kcnk10, Kcnk12, Kcnk15, Kcnk16, Kcnk2, Kcnk3, Kcnk5, Kcnk6, Kcnk7, Kcnk9,
Kcnma1, Kcnmb4, Kcnn1, Kcnn2, Kcnn4, Kcnq1, Kcnq2, Kcnq3, Kcnq4, Kcnq5, Kcns1, Kcns2, Kcns3, Kcnt1, Kcp, Kctd1, Kctd10, Kctd12, Kctd13, Kctd15, Kctd17, Kctd18, Kctd19, Kctd2, Kctd20,
Kctd3, Kctd6, Kctd7, Kctd9, Kdelr3, Kdf1, Kdg4, Kdm1a, Kdm2b, Kdm3a, Kdm3b, Kdm4b, Kdm4d, Kdm5b, Kdm5c, Kdm6a, Kdm6b, Kdr, Keap1, Khdc4, Khdrbs1, Khdrbs2, Khdrbs3, Khk, Khsrp,
Kiaa0100, Kiaa0895, Kiaa1522, Kidins220, Kif12, Kif14, Kif15, Kif16b, Kif17, Kif18a, Kif19a, Kif19b, Kif1a, Kif1b, Kif1c, Kif20a, Kif20b, Kif21b, Kif23, Kif24, Kif26a, Kif26b, Kif2a, Kif3a, Kif3b,
Kif3c, Kif5b, Kif5c, Kif6, Kif7, Kif9, Kifap3, Kifbp, Kifc1, Kifc3, Kin, Kirrel1, Kirrel3, Kit, Kitl, Kiz, Kl, Klc1, Klc2, Klc3, Klc4, Klf10, Klf11, Klf13, Klf16,
Klf17, Klf2, Klf3, Klf5, Klf7, Klhdc1, Klhdc10, Klhdc4, Klhdc7a, Klhdc8b, Klhl12, Klhl13, Klhl14, Klhl15, Klhl17, Klhl18, Klhl2, Klhl20, Klhl22, Klhl25, Klhl26, Klhl29, Klhl3, Klhl32, Klhl35,
Klhl36, Klhl42, Klhl5, Klk5, Klk6, Klk7, Kmt2a, Kmt2b, Kmt2d, Kmt2e, Kmt5a, Kmt5b, Kndc1, Knl1, Knop1, Kntc1, Kpna1, Kpna2, Kpna3, Kpna4, Kpna6, Kpna7, Kpnb1, Krabd3, Kras,
Krcc1, Kremen1, Kri1, Krit1, Krr1, Krt12, Krt13, Krt14, Krt15, Krt16, Krt18, Krt33b, Krt34, Krt42, Krt7, Krt72, Krt80, Krt81, Krt87, Krt88, Krtap10-27, Krtap10-31, Krtap10-33, Krtap10-4, Krtap16-1,
Krtcap2, Krtcap3, Krtdap, Ksr1, Ksr2, Kxd1, Kyat1, L1cam, L1td1, L2hgdh, L3hypdh, L3mbtl1, L3mbtl2, L3mbtl3, L3mbtl4, Lacc1, Lactb2, Lag3, Lama1, Lama2, Lama5, Lamb2, Lamb3, Lamc1, Lamc2,
Lamc3, Lamp5, Lamtor2, Lamtor3, Lamtor4, Lancl2, Lap3, Laptm4a, Laptm5, Large1, Large2, Larp1b, Larp4b, Larp6, Las1l, Lasp1, Lat, Lat2, Lats1, Lats2, Layn, Lbh, Lbhd2, Lbr, Lbx1,
Lbx2, Lca5, Lcat, Lclat1, Lcmt2, Lcor, Lcorl, Lcp1, Lctl, Ldah, Ldb1, Ldb3, Ldha, Ldhb, Ldhd, Ldlrad3, Ldoc1, Lef1, Lefty2, Lekr1, Lemd1, Lemd2, Lemd3, Leng8, Leng9,
Lep, Lepr, Leprotl1, Letmd1, Lfng, Lgals12, Lgals3, Lgals3bp, Lgals4, Lgals8, Lgalsl, Lgi1, Lgi2, Lgi3, Lgi4, Lgmn, Lgr4, Lgr5, Lhb, Lhcgr, Lhfpl2, Lhfpl3, Lhfpl6, Lhpp, Lhx1,
Lhx2, Lhx3, Lhx4, Lhx6, Lias, Lif, Lifr, Lig1, Lig4, Lima1, Limch1, Limd2, Lime1, Limk1, Limk2, Lims2, Lin37, Lin52, Lin54, Lin7a, Lin7b, Lin7c, Lin9, Lingo1, Lingo2,
Lingo3, Lins1, Lipa, Lipe, Lipo3, Lipt1, Litaf, Lkaaear1, Llgl1, Llgl2, Llph, Lmbr1, Lmbr1l, Lmbrd1, Lmbrd2, Lmcd1, Lmf1, Lmln, Lmna, Lmnb2, Lmo2, Lmo3, Lmo4, Lmo7, Lmtk2,
Lmtk3, Lmx1a, Lnpep, Lnpk, Lonrf2, Lonrf3, Loxhd1, Loxl3, Loxl4, Lpar1, Lpar2, Lpar3, Lpar5, Lpcat1, Lpcat2, Lpcat3, Lpcat4, Lpgat1, Lpin2, Lpin3, Lpp, Lrat, Lrba, Lrch4, Lrfn1,
Lrfn2, Lrfn5, Lrig2, Lrit3, Lrmda, Lrp1, Lrp10, Lrp12, Lrp1b, Lrp2, Lrp2bp, Lrp3, Lrp4, Lrp5, Lrp6, Lrp8, Lrpprc, Lrr1, Lrrc1, Lrrc10b, Lrrc14, Lrrc15, Lrrc20, Lrrc24, Lrrc27,
Lrrc28, Lrrc32, Lrrc34, Lrrc36, Lrrc4, Lrrc40, Lrrc41, Lrrc42, Lrrc43, Lrrc45, Lrrc49, Lrrc4b, Lrrc4c, Lrrc51, Lrrc56, Lrrc57, Lrrc58, Lrrc59, Lrrc7, Lrrc71, Lrrc73, Lrrc74b, Lrrc75a, Lrrc75b, Lrrc78,
Lrrc8a, Lrrc8b, Lrrc8d, Lrrcc1, Lrrd1, Lrrfip1, Lrrfip2, Lrriq3, Lrriq4, Lrrk1, Lrrk2, Lrrn1, Lrrn2, Lrrtm1, Lrsam1, Lrtm2, Lrwd1, Lsamp, Lsm1, Lsm10, Lsm14a, Lsm14b, Lsm2, Lsm3, Lsm4,
Lsm7, Lsm8, Lsp1, Lsr, Lss, Lta, Lta4h, Ltb4r2, Ltbp1, Ltbp2, Ltbp4, Ltbr, Ltc4s, Ltk, LTO1, Ltv1, Luc7l, Lurap1, Luzp1, Luzp2, Lvrn, Lxn, Ly6e, Ly6g6c, Ly6h,
Ly6k, Ly75, Lyar, Lyl1, Lyn, Lypd1, Lypd2, Lypd3, Lypd4, Lypd6, Lypd6b, Lypla1, Lypla2, Lyrm1, Lyrm2, Lyrm4, Lyrm9, Lyset, Lysmd2, Lysmd3, Lyzl4, Lzic, Lztfl1, Lztr1, Lzts1,
Lzts2, Lzts3, M1ap, Mab21l1, Mab21l2, Mab21l3, Mab21l4, Macf1, Macir, Maco1, Macrod1, Macrod2, Macroh2a1, Macroh2a2, Mad1l1, Mad2l1, Madd, Maea, Mael, Maf, Maf1, Mafa, Mafb, Maff, Mageb3,
Maged1, Mageh1, Magi1, Magi2, Magohb, Magt1, Majin, Mak, Mak16, Mal, Mal2, Mall, Mamdc4, Maml3, Mamld1, Mamstr, Man1a2, Man1b1, Man1c1, Man2a2, Man2b2, Man2c1, Manba, Maneal, Manf,
Mansc1, Mansc4, Maoa, Maob, Map10, Map1a, Map1lc3a, Map1lc3b, Map2, Map2k2, Map2k3, Map2k6, Map2k7, Map3k1, Map3k10, Map3k11, Map3k15, Map3k20, Map3k21, Map3k3, Map3k4, Map3k5, Map3k6, Map3k7, Map3k8,
Map3k9, Map4, Map4k2, Map4k3, Map4k4, Map4k5, Map6, Map7, Map7d1, Map7d2, Map9, Mapda, Mapk1, Mapk11, Mapk12, Mapk13, Mapk14, Mapk1ip1, Mapk4, Mapk6, Mapk7, Mapk8, Mapk8ip1, Mapk8ip2, Mapk8ip3,
Mapk9, Mapkap1, Mapkapk3, Mapkapk5, Mapkbp1, Mapre1, Mapre2, Mapre3, Mapt, Marchf10, Marchf11, Marchf2, Marchf3, Marchf4, Marchf5, Marchf6, Marchf7, Marchf8, Mark1, Mark2, Mars1, Marveld1, Marveld2, Marveld3, Mas1,
Maskbp3, Masp1, Mast1, Mast2, Mast3, Mast4, Mastl, Mat2a, Mat2b, Matcap1, Matk, Matn1, Matn2, Matn4, Matr3, Mau2, Mavs, Mbd3, Mbd4, Mbd5, Mbd6, Mblac2, Mbnl1, Mbnl2, Mbnl3,
Mboat1, Mboat2, Mboat7, Mbp, Mbtd1, Mbtps1, Mbtps2, Mc1r, Mc5r, Mcat, Mcc, Mcee, Mcf2l, Mcidas, Mcl1, Mcm3ap, Mcm4, Mcm6, Mcm7, Mcm8, Mcmdc2, Mcoln1, Mcoln2, Mcoln3, Mcph1,
Mcrip1, Mcrip2, Mctp1, Mcu, Mcub, Mdc1, Mdfi, Mdfic, Mdga1, Mdga2, Mdh2, Mdk, Mdm2, Mdm4, Mdn1, Mdp1, Me2, Me3, Mea1, Meaf6, Mecom, Mecp2, Mecr, Med10, Med11,
Med12, Med12l, Med13, Med13l, Med17, Med18, Med19, Med20, Med22, Med24, Med25, Med28, Med29, Med30, Med8, Med9, Medag, Mef2a, Mef2b, Mef2d, Megf11, Megf6, Megf8, Megf9, Mei1,
Mei4, Meiob, Meioc, Meiosin, Meis1, Meis2, Meis3, Memo1, Men1, Meox2, Mepce, Mertk, Mest, Met, Metap1, Metap1d, Metap2, Metrn, Metrnl, Mettl1, Mettl13, Mettl15, Mettl16, Mettl17, Mettl21a,
Mettl23, Mettl24, Mettl25, Mettl25b, Mettl28, Mettl3, Mettl4, Mettl5, Mettl6, Mettl8, Mex3b, Mex3c, Mex3d, Mfap1a, Mfap1b, Mfap2, Mfap3, Mfap4, Mff, Mfn2, Mfng, Mfsd11, Mfsd12, Mfsd2a, Mfsd6,
Mfsd6l, Mfsd8, Mga, Mgarp, Mgat1, Mgat3, Mgat4a, Mgat4b, Mgat5b, Mgll, Mgme1, Mgmt, Mgp, Mgst3, Mia2, Mia3, Mib2, Mical1, Mical2, Mical3, Micall2, Micos10, Micos13, Mid1, Mid1ip1,
Mid2, Mideas, Midn, Mier1, Mier2, Mier3, Mif4gd, Miga1, Miga2, Miip, Mims1, Mims2, Mindy1, Mindy3, Mindy4, Mink1, Miox, Mipol1, Mis12, Mis18bp1, Misp, Misp3, Mitd1, Mitf, Mix23,
Mixl1, Mki67, Mkks, Mknk2, Mkrn1, Mkrn2, Mks1, Mkx, Mlec, Mlf1, Mlh1, Mlh3, Mllt1, Mllt10, Mllt11, Mlph, Mlst8, Mlxipl, Mmaa, Mmab, Mmadhc, Mmd, Mme, Mmgt2, Mmp11,
Mmp14, Mmp15, Mmp16, Mmp17, Mmp23, Mmp24, Mmp25, Mmp28, Mmp9, Mmrn2, Mms19, Mms22l, Mn1, Mnat1, Mnmip1, Mns1, Mnt, Mnx1, Moap1, Mob1a, Mob2, Mob3a, Mob3b, Mob3c, Mob4,
Mobp, Mocs1, Mogat1, Mogs, Mon1b, Morc1, Morc2a, Morc2b, Morc4, Morf4l1, Morf4l2, Morn1, Morn2, Morn4, Morn5, Mosmo, Mospd2, Mospd3, Mov10, Mov10l1, Moxd1, Mpc1, Mpc2, Mpdu1, Mpg,
Mphosph10, Mphosph6, Mphosph8, Mphosph9, Mplkip, Mpnd, Mpo, Mpp2, Mpp3, Mpp4, Mppe1, Mpped1, Mpped2, Mprip, Mpst, Mpv17l, Mpz, Mpzl1, Mpzl2, Mrap, Mrap2, Mras, Mrc2, Mreg, Mri1,
Mrm2, Mrm3, Mrnip, Mro, Mroh1, Mroh5, Mroh6, Mroh7, Mroh8, Mrpl1, Mrpl12, Mrpl13, Mrpl14, Mrpl15, Mrpl17, Mrpl18, Mrpl19, Mrpl2, Mrpl20, Mrpl21, Mrpl28, Mrpl3, Mrpl30, Mrpl32, Mrpl33,
Mrpl37, Mrpl38, Mrpl39, Mrpl40, Mrpl41, Mrpl42, Mrpl43, Mrpl44, Mrpl46, Mrpl48, Mrpl49, Mrpl52, Mrpl55, Mrpl57, Mrpl58, Mrpl9, Mrps10, Mrps11, Mrps12, Mrps15, Mrps16, Mrps17, Mrps18a, Mrps18b, Mrps18c,
Mrps2, Mrps23, Mrps24, Mrps26, Mrps27, Mrps28, Mrps31, Mrps35, Mrps5, Mrps6, Mrps7, Mrps9, Mrrf, Mrs2, Mrtfa, Mrtfb, Mrto4, Ms4a6d, Msantd1, Msantd2, Msantd3, Msc, Msh2, Msh3, Msh4,
Msh5, Msh6, Msi1, Msi2, Msl1, Msl2, Msl3, Mslnl, Msmo1, Msn, Msrb2, Msrb3, Msto1, Msx1, Msx3, Mt1, Mt3, Mta1, Mta2, Mta3, Mtarc1, Mtarc2, Mtbp, Mtch1, Mtcl1,
Mtcl2, Mtco2, Mtcp1, Mtdh, Mterf2, Mterf3, Mterf4, Mtf1, Mtf2, Mtfmt, Mtfr1, Mtfr1l, Mtg1, Mtg2, Mthfd1, Mthfd2, Mthfd2l, Mthfr, Mthfsd, Mtif2, Mtif3, Mtmr1, Mtmr10, Mtmr12, Mtmr14,
Mtmr2, Mtmr4, Mtmr7, Mtmr9, Mtnap1, Mtnd1, Mtnr1a, Mtnr1b, Mto1, Mtor, Mtres1, Mtrex, Mtrf1l, Mtrr, Mtss1, Mtss2, Mttp, Mturn, Mtus1, Mtus2, Mtx1, Mtx2, Mtx3, Muc1, Muc20,
Muc21, Muc4, Mucl3, Mus81, Mvb12a, Mvb12b, Mvk, Mvp, Mxd3, Mxd4, Mxi1, Mxra7, Mxra8, Myadm, Myadml2, Myb, Mybbp1a, Mybl2, Mybpc1, Mybpc2, Myc, Mycbp, Mycbp2, Mycl, Myd88,
Mydgf, Myef2, Myf5, Myg1, Myh10, Myh11, Myh13, Myh14, Myh7b, Myh9, Myl10, Myl12a, Myl12b, Myl2, Myl4, Myl6b, Mylip, Mylk, Mylk2, Mynn, Myo10, Myo15a, Myo15b, Myo18a, Myo18b,
Myo19, Myo1b, Myo1c, Myo1d, Myo1h, Myo3a, Myo3b, Myo5a, Myo5b, Myo6, Myo7a, Myocd, Myom3, Mypn, Myrf, Myrip, Mysm1, Myt1l, Myzap, Mzb1, Mzt2, N4bp1, N4bp2l1, N4bp2l2, Naa10,
Naa11, Naa12, Naa15, Naa16, Naa20, Naa25, Naa30, Naa35, Naa38, Naa40, Naa50, Naa60, Naalad2, Nab2, Nabp1, Nabp2, Nacad, Nacc2, Nadk, Nadk2, Naf1, Nagpa, Nags, Nalf1, Nalf2,
Nans, Nap1l4, Nap1l5, Napb, Napepld, Napg, Nat10, Nat14, Nat3, Nat8f1, Nat8f4, Nat8l, Nat9, Nav1, Nav2, Nav3, Naxd, Naxe, Nbdy, Nbea, Nbeal1, Nbeal2, Nbl1, Nbn, Nbr1,
Ncald, Ncam2, Ncapd2, Ncapg2, Ncaph, Ncaph2, Ncbp1, Ncbp2, Ncbp2as2, Ncbp3, Nccrp1, Nceh1, Ncf4, Nck1, Nckap5, Nckipsd, Ncln, Ncmap, Ncoa1, Ncoa2, Ncoa4, Ncoa5, Ncoa7, Ncor2, Ncs1,
Ncstn, Ndc1, Ndc80, Nde1, Ndel1, Ndfip2, Ndn, Ndnf, Ndor1, Ndrg1, Ndrg3, Ndrg4, Ndst3, Ndufa1, Ndufa10, Ndufa12, Ndufa13, Ndufa6, Ndufa9, Ndufab1, Ndufaf2, Ndufaf3, Ndufaf4, Ndufaf5, Ndufaf7,
Ndufb10, Ndufb11b, Ndufb2, Ndufb3, Ndufb6, Ndufb7, Ndufb8, Ndufc2, Ndufs1, Ndufs2, Ndufs3, Ndufs6, Ndufs7, Ndufs8, Ndufv1, Nebl, Necab1, Necab2, Necab3, Necap2, Nectin1, Nectin3, Nedd1, Nedd8, Nefh,
Nefl, Nefm, Negr1, Neil1, Neil3, Nek11, Nek2, Nek3, Nek4, Nek5, Nek6, Nek8, Nek9, Nelfa, Nelfb, Nelfe, Nell1, Nell2, Nemp1, Nemp2, Net1, Neu2, Neu3, Neurl1a, Neurl1b,
Neurl3, Neurl4, Neurog1, Neurog3, Nexn, Nf1, Nf2, Nfam1, Nfatc2, Nfatc2ip, Nfe2l2, Nfe2l3, Nfia, Nfib, Nfic, Nfil3, Nfix, Nfkb1, Nfkb2, Nfkbid, Nfkbie, Nfkbil1, Nfkbiz, Nfu1, Nfx1,
Nfxl1, Nfya, Nfyb, Nfyc, Ngb, Ngdn, Ngef, Ngly1, Nherf2, Nhlh1, Nhlrc1, Nhlrc3, Nhs, Nhsl1, Niban1, Niban2, Niban3, Nicol1, Nid2, Nif3l1, Nifk, Nim1k, Ninj1, Ninj2, Ninl,
Nip7, Nipa1, Nipa2, Nipal3, Nipal4, Nipbl, Nipsnap2, Nipsnap3a, Nipsnap3b, Nisch, Nit1, Nit2, Nkain1, Nkain4, Nkapd1, Nkapl, Nkd1, Nkd2, Nkiras2, Nkpd1, Nkrf, Nktr, Nkx1-1, Nkx1-2, Nkx2-2,
Nkx3-1, Nkx6-2, Nkx6-3, Nle1, Nlgn1, Nlgn2, Nlgn3, Nlk, Nlrc5, Nlrp14, Nlrp6, Nmb, Nmbr, Nmd3, Nme4, Nme6, Nme9, Nmi, Nmnat1, Nmnat2, Nmral1, Nmrk1, Nmt2, Nmu, Nnat,
Nnmt, Nnt, Noa1, Nob1, Nobox, Noc2l, Noc3l, Noc4l, Noct, Nod1, Nog, Nol10, Nol12, Nol3, Nol4, Nol4l, Nol7, Nolc1, Nomo1, Nop10, Nop14, Nop16, Nop2, Nop53, Nop56,
Nop58, Nop9, Nos1ap, Nos2, Nos3, Nosip, Notch1, Notch3, Notch4, Noto, Notum, Nova1, Nox4, Noxo1, Npas1, Npas2, Npas4, Npat, Npb, Npc1, Npcd, Npdc1, Npepl1, Npffr1, Npffr2,
Nphp1, Nphp4, Nphs1, Nphs2, Npl, Nploc4, Npm1, Npm2, Npnt, Nppb, Nppc, Npr1, Npr2, Npr3, Nprl2, Nprl3, Nptn, Nptx1, Nptx2, Nptxr, Npy, Npy2r, Npy4r, Npy5r, Nqo2,
Nr1d1, Nr1d2, Nr1h2, Nr1h3, Nr2c1, Nr2c2, Nr2e1, Nr2f1, Nr2f2, Nr2f6, Nr3c2, Nr4a1, Nr4a2, Nr4a3, Nr5a1, Nr5a2, Nr6a1, Nradd, Nras, Nrbp1, Nrbp2, Nrcam, Nrdc, Nrep, Nrf1,
Nrg1, Nrg2, Nrg3, Nrg4, Nrgn, Nrip1, Nrip2, Nrip3, Nrm, Nrn1, Nrn1l, Nrp2, Nrros, Nrsn2, Nrtn, Nrxn1, Nrxn2, Nrxn3, Nsa2, Nscme3l, Nsd1, Nsd3, Nsfl1c, Nsg1, Nsl1,
Nsmaf, Nsmce1, Nsmce2, Nsmce4a, Nsmf, Nsrp1, Nsun2, Nsun3, Nsun4, Nsun5, Nsun6, Nsun7, Nt5c, Nt5c1a, Nt5c2, Nt5c3, Nt5c3b, Nt5dc1, Nt5dc3, Nt5e, Nt5m, Ntan1, Ntaq1, Ntf3, Nthl1,
Ntm, Ntn1, Ntn3, Ntn4, Ntn5, Ntng1, Ntng2, Ntrk2, Ntrk3, Ntsr1, Nuak1, Nuak2, Nub1, Nubp1, Nubpl, Nucb1, Nucleolin, Nudc, Nudcd1, Nudcd2, Nudt1, Nudt12, Nudt16, Nudt17, Nudt18,
Nudt19, Nudt2, Nudt22, Nudt3, Nudt5, Nudt6, Nudt8, Nudt9, Nuf2, Nufip1, Nufip2, Numa1, Numbl, Nup107, Nup133, Nup153, Nup160, Nup188, Nup205, Nup210l, Nup214, Nup35, Nup37, Nup50, Nup54,
Nup58, Nup62cl, Nup85, Nup88, Nup93, Nus1, Nusap1, Nutf2, Nvl, Nxf1, Nxf2, Nxn, Nxnl2, Nxpe3, Nxph2, Nxph3, Nxph4, Nxt1, Nyap1, Nynrin, Oas1c, Oas3, Oasl2, Oat, Oaz1,
Obi1, Obscn, Obsl1, Ocel1, Ociad1, Ociad2, Ocrl, Ocstamp, Odad1, Odad2, Odad3, Odad4, Odc1, Odf2, Odf2l, Odr4, Ofd1, Oga, Ogdh, Ogdhl, Ogfod1, Ogfod2, Ogfod3, Ogfr, Ogg1,
Oip5, Oit3, Ola1, Olfm1, Olfml2a, Olfml2b, Olfml3, Olig1, Oma1, Omp, Onecut1, Onecut2, Onecut3, Opa1, Opcml, Ophn1, Oplah, Oprd1, Optc, Optn, Or2t45, Or2w3b, Or51b4, Or52n4, Or6b3,
Orai1, Orai2, Orai3, Orc3, Orc4, Orc6, Ormdl1, Ormdl2, Os9, Osbp2, Osbpl10, Osbpl1a, Osbpl2, Osbpl5, Osbpl6, Osbpl7, Osbpl8, Osbpl9, Oscp1, Oser1, Osgepl1, Osgin1, Osgin2, Osmr, Osr2,
Ost4, Ostc, Ostf1, Ostm1, Otof, Otop1, Otop2, Otos, Otp, Otub1, Otub2, Otud1, Otud3, Otud4, Otud5, Otud6a, Otud7a, Otud7b, Otulin, Otulinl, Otx1, Ovol1, Ovol2, Oxa1l, Oxct1,
Oxct2a, Oxct2b, Oxld1, Oxnad1, Oxr1, Oxsm, Oxsr1, Oxtr, P2rx1, P2rx2, P2rx3, P2rx4, P2rx5, P2rx6, P2rx7, P2ry1, P2ry2, P3h1, P3h3, P3h4, P4ha2, P4ha3, P4hb, P4htm, Pa2g4,
Pabir1, Pabir2, Pabpc1, Pabpc1l, Pabpc4, Pabpc6, Pabpn1, Pabpn1l, Pacrg, Pacrgl, Pacs1, Pacs2, Pacsin1, Pacsin2, Pacsin3, Padi2, Padi3, Padi4, Padi6, Paf1, Pafah1b1, Pafah1b2, Pafah1b3, Pag1, Pagr1a,
Paics, Paip1, Paip2, Paip2b, Pak1, Pak1ip1, Pak3, Pak6, Pakap, Palb2, Palld, Palm, Palm3, Palmd, Pals1, Pals2, Pam, Pam16, Pamr1, Pan2, Pan3, Pank1, Pank2, Panx2, Paox,
Papln, Papola, Papolb, Papolg, Papss1, Paqr3, Paqr4, Paqr5, Paqr6, Paqr7, Paqr8, Paqr9, Pard3, Pard3b, Pard6a, Pard6b, Parg, Park7, Parl, Parn, Parp10, Parp11, Parp12, Parp2, Parp6,
Parp8, Parp9, Parpbp, Parva, Parvb, Parvg, Pask, Pate2, Patj, Patl2, Patz1, Pax2, Pax5, Pax6, Pax8, Pax9, Paxbp1, Paxip1, Paxx, Pbk, Pbld1, Pbld2, Pbp2, Pbrm1, Pbx2,
Pbx3, Pbx4, Pcbd2, Pcbp2, Pcbp3, Pcbp4, Pcca, Pcdh1, Pcdh11x, Pcdh15, Pcdh18, Pcdh19, Pcdh7, Pcdh9, Pcdha11, Pcdha5, Pcdhac1, Pcdhga7, Pcdhga9, Pcdhgc3, Pcdhgc4, Pced1a, Pced1b, Pcgf1, Pcgf2,
Pcgf5, Pcid2, Pcif1, Pcmt1, Pcmtd1, Pcmtd2, Pcnp, Pcnt, Pcnx2, Pcnx3, Pcnx4, Pcolce, Pcp4l1, Pcsk1n, Pcsk2, Pcsk4, Pcsk5, Pcsk6, Pcsk7, Pcsk9, Pctp, Pcyox1, Pcyox1l, Pcyt1a, Pcyt2,
Pdap1, Pdcd1, Pdcd10, Pdcd2, Pdcd2l, Pdcd5, Pdcd6, Pdcd6ip, Pdcl3, Pde10a, Pde11a, Pde1b, Pde1c, Pde4a, Pde4b, Pde4c, Pde4d, Pde4dip, Pde5a, Pde6d, Pde7a, Pde8a, Pde8b, Pde9a, Pdf,
Pdgfa, Pdgfb, Pdgfc, Pdgfd, Pdgfra, Pdgfrb, Pdha1, Pdhx, Pdia2, Pdia3, Pdia5, Pdia6, Pdik1l, Pdk1, Pdk3, Pdlim1, Pdlim2, Pdlim4, Pdlim7, Pdp1, Pdpk1, Pds5a, Pds5b, Pdss1, Pdss2,
Pdxdc1, Pdxp, Pdyn, Pdzd11, Pdzd2, Pdzd4, Pdzd8, Pdzrn3, Pear1, Pebp1, Pecr, Peds1, Peg10, Peg12, Peli1, Pelp1, Pemt, Penk, Pepd, Per2, Per3, Perp, Pet117, Pex11b, Pex11g,
Pex12, Pex13, Pex14, Pex16, Pex19, Pex3, Pex5, Pex5l, Pex6, Pex7, Pfas, Pfdn2, Pfdn4, Pfkfb2, Pfkfb3, Pfkp, Pfn2, Pfn3, Pfn4, Pgam5, Pgap1, Pgap2, Pgap3, Pgap4, Pgap6,
Pgbd1, Pgbd5, Pgc, Pgf, Pgk1, Pgls, Pglyrp1, Pgm2, Pgm2l1, Pgm3, Pgm5, Pgpep1l, Pgr15l, Pgrmc2, Pgs1, Phactr1, Phactr2, Phactr3, Phactr4, Phax, Phb1, Phb2, Phc2, Pheta1, Pheta2,
Phf1, Phf10, Phf12, Phf13, Phf14, Phf19, Phf2, Phf20, Phf21a, Phf21b, Phf24, Phf3, Phf5a, Phf7, Phf8, Phip, Phka1, Phka2, Phkb, Phlda1, Phlda2, Phlda3, Phldb1, Phldb2, Phlpp2,
Phospho1, Phospho2, Phox2a, Phpt1, Phrf1, Phtf1, Phtf2, Phxr2, Phyh, Phyhip, Phyhipl, Phykpl, Pi16, Pi4ka, Pi4kb, Pianp, Pias1, Pias2, Pias3, Pibf1, Picalm, Pick1, Pid1, Pierce2, Piezo1,
Piezo2, Pigb, Pigc, Pigf, Pigg, Pigl, Pigm, Pign, Pigo, Pigp, Pigq, Pigs, Pigt, Pigu, Pigw, Pigx, Pigyl, Pigz, Pih1d1, Pih1d2, Pik3ap1, Pik3c2b, Pik3c3, Pik3ca, Pik3cb,
Pik3cd, Pik3ip1, Pik3r1, Pik3r2, Pik3r4, Pik3r5, Pim2, Pimreg, Pinlyp, Pinx1, Pip4k2a, Pip4p1, Pip5k1b, Pip5k1c, Pisd, Pithd1, Pitpnb, Pitpnc1, Pitpnm1, Pitpnm2, Pitpnm3, Pitrm1, Pitx1, Pitx2, Pitx3,
Piwil1, Piwil4, Pjvk, Pkd1, Pkd1l2, Pkd2, Pkd2l2, Pkdcc, Pkdrej, Pkhd1l1, Pkib, Pkig, Pkm, Pkn1, Pkn2, Pkn3, Pknox1, Pknox2, Pkp1, Pkp2, Pkp3, Pkp4, Pla2g12a, Pla2g12b, Pla2g3,
Pla2g5, Pla2g6, Pla2g7, Pla2r1, Plaa, Plaat1, Plaat5, Plag1, Plagl1, Plagl2, Plaur, Plcb1, Plcb2, Plcb4, Plcd1, Plcd3, Plce1, Plcg1, Plcg2, Plch2, Plcl1, Plcl2, Plcxd2, Pld1, Pld2,
Pld5, Pld6, Plec, Plek2, Plekha1, Plekha2, Plekha3, Plekha4, Plekha6, Plekha7, Plekhb1, Plekhb2, Plekhd1, Plekhf1, Plekhg1, Plekhg2, Plekhg4, Plekhg5, Plekhg6, Plekhh1, Plekhm1, Plekhm2, Plekhm3, Plekho1, Plekho2,
Plet1, Plgrkt, Plin2, Plin3, Plin4, Plin5, Plk1, Plk2, Plk3, Plk5, Pllp, Plod1, Plod2, Plod3, Plpbp, Plpp1, Plpp2, Plpp4, Plpp5, Plpp7, Plppr1, Plppr3, Plppr5, Plrg1, Pls1,
Pls3, Plscr1, Pltp, Plvap, Plxdc1, Plxdc2, Plxna1, Plxna3, Plxna4, Plxnb1, Plxnb2, Plxnc1, Pm20d2, Pmaip1, Pmepa1, Pmm1, Pmm2, Pmp22, Pmpca, Pmpcb, Pms1, Pms2, Pmvk, Pnck, Pnisr,
Pnkp, Pnldc1, Pnliprp2, Pnma2, Pnma3, Pnma8b, Pnmt, Pno1, Pnp, Pnpla2, Pnpla3, Pnpla5, Pnpla7, Pnpla8, Pnpo, Pnpt1, Pnrc1, Poc1a, Poc1b, Poc5, Podn, Podnl1, Podxl, Podxl2, Pofut1,
Pofut2, Pogk, Poglut1, Poglut2, Poglut3, Pola1, Polb, Pold1, Pold2, Pold3, Poldip2, Poldip3, Pole, Pole2, Pole4, Polg, Polg2, Polh, Poli, Polk, Polm, Polr1a, Polr1b, Polr1c, Polr1e,
Polr1f, Polr1g, Polr2a, Polr2b, Polr2d, Polr2e, Polr2f, Polr2h, Polr2i, Polr2j, Polr2k, Polr2l, Polr2m, Polr3b, Polr3c, Polr3f, Polr3g, Polr3gl, Polr3h, Polr3k, Polrmt, Pom121, Pom121l2, Pomgnt1, Pomp,
Pomt1, Pon1, Pon2, Pon3, Pop4, Pop5, Popdc1, Popdc2, Popdc3, Porcn, Pou2af3, Pou2f1, Pou2f2, Pou4f1, Pou4f2, Pou4f3, Pou6f1, Ppa1, Ppa2, Ppan, Ppara, Ppard, Ppargc1b, Ppcdc, Ppcs,
Ppdpf, Ppef2, Ppfia1, Ppfia2, Ppfia3, Ppfia4, Ppfibp1, Ppfibp2, Pphln1, Ppia, Ppib, Ppic, Ppid, Ppig, Ppil1, Ppil2, Ppil3, Ppil4, Ppil6, Ppip5k1, Ppl, Ppm1a, Ppm1b, Ppm1d, Ppm1e,
Ppm1f, Ppm1g, Ppm1h, Ppm1m, Ppme1, Ppox, Ppp1cb, Ppp1cc, Ppp1r10, Ppp1r12a, Ppp1r12b, Ppp1r12c, Ppp1r13l, Ppp1r14a, Ppp1r14b, Ppp1r15a, Ppp1r16a, Ppp1r16b, Ppp1r1a, Ppp1r1b, Ppp1r2, Ppp1r21, Ppp1r26, Ppp1r27, Ppp1r35,
Ppp1r36dn, Ppp1r3b, Ppp1r3c, Ppp1r3e, Ppp1r3f, Ppp1r42, Ppp1r7, Ppp1r8, Ppp1r9a, Ppp1r9b, Ppp2cb, Ppp2r1a, Ppp2r2b, Ppp2r2c, Ppp2r2d, Ppp2r3d, Ppp2r5a, Ppp2r5b, Ppp2r5d, Ppp2r5e, Ppp3ca, Ppp3cc, Ppp3r1, Ppp3r2, Ppp4c,
Ppp4r1, Ppp4r3a, Ppp4r3b, Ppp4r4, Ppp5c, Pprc1, Ppt1, Ppt2, Ppwd1, Pqbp1, Pradc1, Praf2, Prag1, Pramel1, Prc1, Prcc, Prcd, Prdm1, Prdm10, Prdm11, Prdm13, Prdm14, Prdm15, Prdm16, Prdm5,
Prdm6, Prdm8, Prdm9, Prdx1, Prdx2, Prdx5, Prdx6, Preb, Prelid1, Prelid2, Prelid3a, Prelid3b, Prep, Prepl, Prex1, Prickle1, Prickle2, Prickle3, Prickle4, Prim2, Prima1, Prkaa1, Prkaa2, Prkab1, Prkaca,
Prkag1, Prkag2, Prkag3, Prkar1a, Prkar1b, Prkar2a, Prkar2b, Prkcb, Prkcd, Prkce, Prkch, Prkcq, Prkcz, Prkd3, Prkdc, Prkg1, Prkg2, Prkn, Prkrip1, Prkx, Prmt2, Prmt3, Prmt5, Prmt7, Prn,
Prnp, Prob1, Procr, Prodh, Prodh2, Prok2, Prokr1, Prom1, Prom2, Prop1, Pros1, Proser1, Proser2, Prox1, Proz, Prpf19, Prpf3, Prpf31, Prpf38b, Prpf39, Prpf4, Prpf40a, Prpf40b, Prpf8, Prph2,
Prps1l3, Prpsap1, Prpsap2, Prr14, Prr14l, Prr16, Prr19, Prr23a1, Prr29, Prr3, Prr36, Prr5, Prrc2b, Prrg1, Prrg3, Prrg4, Prrt1, Prrt1b, Prrt2, Prrt3, Prrt4, Prrx2, Prss12, Prss16, Prss21,
Prss23, Prss27, Prss32, Prss36, Prss39, Prss42, Prss44, Prss46, Prss48, Prss50, Prtn3, Prune2, Prxl2a, Psapl1, Psat1, Psd2, Psd3, Psd4, Psen1, Psip1, Psma1, Psma2, Psma4, Psma7, Psmb1
